Transcription factor: NR3C1 (nuclear receptor subfamily 3 group C member 1)
Species: Homo sapiens
Database: ChEA3 tissue library, all tissues
Content: genes co-expressed with the factor in samples of this tissue

Co-expressed genes (300):
MBNL1, MDFIC, STK4, DENND4A, FNBP1, LCP1, BCL2, FAS, DOCK2, ERBIN, SLFN5, LY75, MYCBP2, DOCK10, WIPF1, ATP11B, IKZF2, P2RY10, LNPEP, TACC1, SP100, HIVEP2, PIK3AP1, PTPRC, RNF19A,
MAP3K5, PTK2B, MBD2, CRYBG1, RFTN1, NFKB1, TLN1, KLF13, AKAP13, ZBTB38, AHR, CD53, ACTR3, PARP14, CYLD, CYTH1, LRRFIP1, ERAP1, IQGAP1, IRF4, PI4K2B, ACTR2, NEK7, PPTC7, IFI16,
BACH1, DOCK8, GLIPR1, CAST, TNFAIP8, PLEKHA2, STK17A, ELF1, PCGF5, TXNIP, CD44, SAMD9, TRAPPC10, AC013264.1, PALM2AKAP2, IKZF1, NCKAP1L, STK17B, NIBAN1, CD80, SAMSN1, TRIP12, EFR3A, MAP3K2, RAP1A,
ZNFX1, MYO1G, ITSN2, ARAP2, TMED5, ZNF267, AHNAK, OGFRL1, DTX3L, TLR1, GNA13, STAT1, SSH2, DOCK11, TFEB, BTG1, TRAF1, PIK3R6, CD48, PCNX1, PAG1, ANKRD28, MSN, NIN, AGPS,
ANKRD33B, UHMK1, VPS13C, STAT6, MYO9B, TNIP1, RIC1, CYTIP, RNF169, NLRC5, SH3KBP1, IL21R, APBB1IP, LAPTM5, LPXN, ESYT2, USP12, JAK1, HCLS1, ETS1, MYO1E, SMCHD1, RASSF5, DUSP2, SYNE3,
WDFY4, ZFP91, ELF4, SLC12A6, SMARCA2, TRAF3, EHBP1L1, ARID5A, ANXA6, APOL6, IL7R, GPR15, PIK3CG, IGF2R, SUSD6, RHOH, TAP1, PICALM, LRCH1, REL, LYN, CASP4, MCL1, TLR6, RUNX3,
PPP1R18, SLK, SP140, SPCS3, PLCL2, NOD2, SNX9, ZBED6, SORL1, SEMA7A, TGOLN2, TRAM1, TRIM22, AFF1, WASHC4, HECA, ATM, CHST11, RUNX1, NAMPT, NOTCH2, KHNYN, CFLAR, GVINP1, MED13L,
PPP1R16B, CCDC69, WNK1, TIPARP, SLFN11, WDR26, GCSAM, STAT3, RAPGEF1, TRIM25, HIPK3, FAM107B, ATP13A3, OTULIN, DDX60L, SMG1P1, MKNK2, LYST, ANKRD13A, USP15, ARHGAP31, MYH9, HIVEP1, SGMS1, NFKB2,
PLEK, CAB39, DUSP10, ZC3HAV1, TUT7, LRRC8C, SH2B3, SP110, SMG1, HLA-A, TBC1D2B, IFNGR1, MOB1A, BTN3A3, BMP2K, LDLRAD4, RABGEF1, IRAK3, OSBPL3, KDM2A, SMG1P3, HLA-E, ATL3, ANKRD44, PTPN22,
BTAF1, TGFBR2, GPCPD1, RCSD1, INSYN2B, BTG2, NFKBIZ, MALT1, SNX29, HERC1, RNF213, IRF2, TIFA, TRANK1, ITPR2, NAP1L4P1, TRAT1, SKAP2, TLR4, VCPIP1, PTPN6, PIK3R5, STAT5B, ZDHHC5, EMB,
FOSL2, PARP4, ADGRE5, NFKBIE, DPYD, NFE2L2, GADD45B, DDX3X, NCF2, MOB3A, EFCAB14, UTRN, CEP350, BIRC3, HLA-DRB1, ARHGAP30, DUSP5, ARHGEF2, OPTN, PIK3CD, ROCK1, ELK4, CIITA, GBE1, DENND3,
ITGA4, PTPRJ, PIK3CA, NEK6, MEF2D, KAT2B, DENND5A, BIRC6, SERPINB8, ANTXR2, SMCR8, KLF9, CLECL1, MCOLN2, USP24, IFIH1, CTSS, ARHGAP10, IKZF3, RASSF2, MED13, TLR2, RUNX2, PTPRE, MAP3K1
